ER membrane protein complex
Homo sapiens, miEAA, miRPathDB GO Cellular component mature

microRNAs (1):
hsa-miR-5089-5p
